AIL6 (AT5G10510)
Arabidopsis thaliana, AGRIS AtRegNet

DAP-seq targets, PMID 27203113 (511):
AT1G32360, USPL1, AT3G03790, AT4G38120, AT1G05150, AT5G60710, BETA-OHASE 1, AT2G03010, AT3G39935, AT2G06910, AT2G01008, AT3G51090, AT5G33806, AT3G57200, AT2G19650, AT2G47780, AT4G06692, AT3G30710, AT5G46310, BXL2, BIM2, AT5G02460, AT3G24740, AT4G07327, AT3G31810,
CESA9, AT3G29830, AT5G49260, AT4G06477, AT5G45030, AT5G04310, AT2G15730, AT3G45775, AT4G31170, AT2G14030, AT3G26040, AT4G07945, AT2G13380, AT4G08120, AT1G35840, WRKY30, AT5G35923, AT5G29380, AT3G42430, AT1G63820, AT5G46645, AT3G30705, AT2G04300, AT3G29781, AT5G14495,
AT5G60070, AT4G06535, WRKY28, AT5G35935, AT5G02340, AT2G47680, AT1G65070, AT4G02910, AT2G28690, AT4G06609, TUB2, AT1G33850, NOL, TPP2, AT1G20390, AT3G48710, EDA9, AT4G04165, QUA3, AT2G10910, AT3G43580, AT4G03912, AT2G34120, AT4G08868, AT5G22550,
NRT1.1, AT1G22730, AT4G16024, AT2G03933, AT1G30784, LSM1A, AT1G77680, CHR17, AT3G49668, AT1G09870, AT1G14430, AT5G34828, ALA3, AT3G54000, AT5G01080, ATU2AF65A, AT3G19780, AT4G25160, AT3G42065, UTR2, AT4G09100, AT4G03770, TOR, AT1G55650, AT1G33290,
AT3G32914, CLPB3, AT1G50880, AT1G29952, AT1G21730, AT4G15770, AT1G79570, AT4G08790, AT4G08072, AT4G04150, AT2G10540, NRPA1, ACX2, AT3G33172, AT4G06702, ARF1, AT1G58310, AT2G33200, AT1G73120, AT1G66210, SLY2, AT2G06290, AT5G49960, AT2G05120, AT1G53060,
AT3G44325, AT2G06845, SADHU8-1, AT5G40605, AT2G02630, AT5G28870, AT3G30433, SRF8, AT2G21840, AT3G43310, AT3G33205, AT5G46450, VEL1, AT5G51055, AT2G28360, PGM, ICL, AT4G13540, AT3G42380, AT1G21350, SADHU7-2, AT4G08890, AT1G30680, ALATS, AT5G32540,
AT4G06700, AT4G04601, AT2G04180, AT3G42434, GGT1, AT4G36945, AT3G43940, MAP65-5, AT3G42386, AT1G71200, AT3G15980, CPK18, VLN4, AT1G35617, MYB15, BPC7, PCS2, AT3G30230, AT3G23900, GMII, AT4G25250, AT5G26270, AT1G13200, AT3G52620, AT5G46260,
AO, MLS, AT2G10820, GSA2, AT4G29090, AT3G61827, AT4G08593, AT3G03140, AT4G39320, AT3G23660, AT3G44700, UPL1, AT2G06830, AT1G62095, AT5G41660, AT3G43574, ATL43, AT3G32360, AT2G13300, AT2G17920, AT2G10270, EXO70H5, AT2G24945, AT5G29635, VFB1,
NIC3, AT1G36763, AT4G06565, EMB1691, LCR40, AT1G71870, AT1G11930, AT2G43270, AT3G59052, AT5G49840, TAT3, CESA1, AT5G54040, AT5G28920, AT1G42350, AT5G03250, AT5G16280, AT4G03876, AT3G32290, AT2G15830, AT5G28720, ACO3, AT3G29760, AT2G46995, AT1G22490,
AT1G20400, AT2G01020, AT4G10613, AT2G34010, ABCI15, AT3G42233, AT5G47490, AT1G75400, AT1G68430, CHR11, AT5G35640, AT3G20920, AT4G11375, AT2G11930, SADHU7-1, AT5G39770, AT2G06400, NADK2, GSTF2, AT4G05632, AT2G01031, AT5G31804, SDH2-2, AT2G10300, AT1G06100,
AT4G15890, AT3G32465, AT2G07365, AT3G44180, AT3G44030, WIT2, AT4G36140, AT4G25510, AT5G45790, AT5G17070, QRT3, AT3G58540, NAC060, ZW18, AT1G43180, AT3G21475, AT5G27230, SK21, AT2G13895, AT3G33009, AT2G42955, IAA15, AT2G07687, EMB2765, MCT2,
RAB6A, AT2G01010, NET1A, AT3G45275, AT2G07811, AT3G15740, AT1G40113, ACA10, FD3, AT1G32040, AT4G04000, AT2G06045, AT2G45670, AT2G06180, AT1G34750, RGL2, ROPGEF13, AT3G42476, AT1G53430, AT3G30220, AT5G30852, EXO70H8, AT1G21630, AT1G66300, AT2G19230,
AT2G09860, AT5G03020, GSTT2, AT4G11790, SBP3, MEI1, AT1G35461, AT1G19380, PYL6, LCR29, AT2G10931, AR791, AT3G45446, AT1G64450, AT5G33251, CALS5, AT1G47970, AT5G55770, AT1G75370, AT3G57980, PRP40A, AT4G04155, GYRA, SULA, AT3G58560,
AT5G28469, AT4G14905, AT2G02670, AT4G06608, RPA70C, AT2G19940, LpxD2, MYB98, PAO3, AT1G51175, AT1G75160, AT1G27330, AT2G11940, AT5G28850, RLP38, AT1G42888, ABCB1, AT2G27610, AT2G43480, IKU2, AT5G51500, LACS7, TCP11, PEX11E, AT4G08096,
CESA6, UPL4, CDC48C, AT1G01180, AT2G08986, AT1G67670, AT1G78470, AT2G14692, AT5G35918, AT1G58055, AT4G09760, ARF6, AT1G37210, AT1G46696, AT3G57790, MIR868, HMG2, AT5G31770, SBT4.13, AT4G08375, AT5G13548, AT3G42806, PGN, AT2G39100, MIR862,
APL, SPL, AT2G01023, AT5G28545, AT3G41979, AT3G42750, AT2G31920, AT3G43291, AT5G47030, AT1G64560, AT4G03830, AT1G07450, AT4G05583, AT4G30830, SBE2.1, AT3G32383, AT1G36420, AT2G05914, AT3G27270, AT2G36670, PEX11D, emb2184, AT5G29562, MTPA2, AT4G22170,
AT1G48090, AT3G62640, RPA1A, AT4G31180, AAE2, AT5G32600, AT1G18550, AT2G11820, AT4G39820, AT3G41768, AT2G10340, AT3G54400, AT3G22430, AT2G12910, AT2G42150, BAM1, LAS, AT3G28915, AT3G43307, AT4G00070, AT3G30711, AT1G56300, OLEO3, MIR396a, AT5G20260,
AT2G45870, AT1G43781, AT2G11010, OEP37, AT5G35348, PLDALPHA3, AT3G20820, PKT3, AT1G40470, AT4G06589, AT2G14760, DOF2.4, OBE1, AT5G41755, AT5G23520, AT3G30456, AT1G76270, SHV3, AT3G42727, AT5G55780, AT5G28260, AT5G13250, AT4G19870, AT3G42220, AT2G16670,
AT3G33058, EC1.1, AT3G06340, GGP1, AT1G55760, AT2G06540, RHS6, CAT4, MEF18, PRP4, AT5G24510, AT5G27889, CRK39, AT4G06696, AT2G12020, AT1G29951, EXL4, SYP23, AT5G32520, AT5G55800, MAM1, AT1G58235, AT1G35420, AT5G49120, AT5G28180,
SDP1, AT2G11080, AT2G15380, AT2G13720, AT3G30843, AT1G51120, AT3G43128, AT4G27380, AT3G33055, PLAT2, AT3G43833, AT3G31320, AT5G05600, AT1G53340, AT4G34920, VND7, AT5G36900, AT4G07742, AT4G06547, AT5G35540, AT1G72940, AT4G07666, AT2G06110, AT3G31630, DGL,
AT2G10965, FUT10, AT5G22080, AT4G28780, AT3G42060, AT4G03923, AT2G04060, AT3G30240, AT3G26742, AT1G42960, AT3G29036
